nucleoside transport
Mus musculus, Gene Ontology annotations

The directed movement of a nucleoside, a nucleobase linked to either beta-D-ribofuranose (ribonucleoside) or 2-deoxy-beta-D-ribofuranose, (a deoxyribonucleotide), into, out of or within a cell, or between cells, by means of some agent such as a transporter or pore.

Identifier: GO:0015858
Parent terms: is a nucleobase-containing compound transport; is a carbohydrate derivative transport
Child terms with annotated genes: pyrimidine nucleoside transport (7); adenosine transport (6); inosine transport (5); nucleoside transmembrane transport (9)
Aspect: biological process
Evidence codes: IDA direct assay; IEA electronic annotation; IMP mutant phenotype; ISO sequence orthology; ISS sequence or structural similarity

Genes annotated directly (5):
- Abcg2 (ATP binding cassette subfamily G member 2 (Junior blood group)): acts upstream of or within, IDA (has input zidovudine) PMID:17437964; IDA (has input abacavir) PMID:17437964; IMP (has input zidovudine) PMID:17437964; IMP (has input abacavir) PMID:17437964
- Slc29a1 (solute carrier family 29 (nucleoside transporters), member 1): acts upstream of or within, IDA PMID:11085929; IDA PMID:11179696 | involved in, IMP PMID:35790189; ISO; IEA
- Slc29a2 (solute carrier family 29 (nucleoside transporters), member 2): acts upstream of or within, IDA PMID:11085929 | involved in, ISO; IEA
- Slc29a3 (solute carrier family 29 (nucleoside transporters), member 3): involved in, IMP PMID:22174130; ISS; ISO; IEA
- Slc29a4 (solute carrier family 29 (nucleoside transporters), member 4): involved in, IEA

Further genes annotated to more specific terms (5):
Slc28a3 Slc28a2 Slc28a1 Slc28a2b Slc25a26
